Set: Integral component of plasma membrane
Species: Homo sapiens
Database: Enrichr library Jensen COMPARTMENTS
Set type: proteins located in a subcellular compartment
Resource: http://compartments.jensenlab.org/

Genes (1570):
ABCA1, ABCA4, ABCB11, ABCB4, ABCB5, ABCC1, ABCC11, ABCC2, ABCC3, ABCC5, ABCC8, ABCC9, ABCG1, ABHD12, ABHD6, ACKR2, ACKR4, ACVR1, ACVR1B, ACVR1C, ACVR2A, ACVR2B, ACVRL1, ADAM17, ADAM2,
ADAM23, ADAM29, ADAM8, ADCY1, ADCY2, ADCY3, ADCY9, ADCYAP1R1, ADGRB1, ADGRE1, ADGRE5, ADGRG1, ADGRG2, ADGRL3, ADORA1, ADORA2A, ADORA2B, ADRA1A, ADRA1B, ADRA1D, ADRA2A, ADRA2B, ADRA2C, ADRB1, ADRB2,
ADRB3, ADRM1, AGER, AGTR1, AGTR2, AKAP9, ALCAM, ALK, AMHR2, AMIGO1, ANKH, ANPEP, APCDD1, APH1A, APH1B, APLNR, APOM, APP, AQP1, AQP10, AQP2, AQP3, AQP4, AQP5, AQP6,
AQP7, AQP8, AQP9, ART1, ART3, ASGR1, ASIC1, ASIC2, ASIC3, ASIC4, ATP12A, ATP13A1, ATP13A2, ATP13A3, ATP13A4, ATP13A5, ATP1A1, ATP1A2, ATP1A3, ATP1A4, ATP1B1, ATP1B2, ATP1B3, ATP1B4, ATP2A1,
ATP2A2, ATP2A3, ATP2B1, ATP2B2, ATP2B3, ATP2B4, ATP2C1, ATP2C2, ATP4A, ATP4B, ATP6V1A, ATP7A, ATP7B, ATP8B1, ATRN, AVPR1A, AVPR1B, AVPR2, AXL, B3GNT3, BACE1, BCAM, BCAP29, BCAP31, BDKRB1,
BDKRB2, BEST1, BEST2, BEST3, BEST4, BFAR, BIRC2, BMP2, BMPR1B, BMPR2, BOC, BPI, BSG, BSND, BST2, BTN1A1, BTN2A1, C1QTNF1, C3AR1, C5, C5AR1, C5AR2, C6, C7, C8A,
C8B, C8G, C9, CACNB2, CACNG2, CACNG3, CACNG4, CACNG5, CACNG7, CACNG8, CADM1, CADM2, CADM3, CADM4, CALCR, CALCRL, CALHM1, CALHM2, CALHM3, CALHM4, CALHM5, CALHM6, CALY, CAPRIN1, CASR,
CAV1, CAV2, CCKAR, CCKBR, CCR1, CCR10, CCR2, CCR3, CCR4, CCR5, CCR6, CCR8, CCR9, CCRL2, CD151, CD163, CD164, CD180, CD19, CD1A, CD1C, CD1D, CD1E, CD2, CD200,
CD226, CD27, CD28, CD300C, CD33, CD34, CD36, CD37, CD3E, CD3G, CD40, CD40LG, CD44, CD46, CD47, CD48, CD5, CD52, CD53, CD55, CD58, CD6, CD63, CD69, CD70,
CD72, CD79A, CD79B, CD81, CD82, CD83, CD84, CD8A, CD8B, CD9, CD96, CD99, CDH4, CDHR1, CDHR2, CDHR5, CDON, CEACAM1, CEACAM4, CEACAM5, CEACAM6, CEACAM8, CEL, CELSR1, CHRM1,
CHRM2, CHRM3, CHRM4, CHRM5, CHRNA1, CHRNA10, CHRNA2, CHRNA3, CHRNA4, CHRNA5, CHRNA6, CHRNA7, CHRNA9, CHRNB1, CHRNB2, CHRNB3, CHRNB4, CHRND, CHRNE, CHRNG, CHUK, CLCA1, CLCA2, CLCA4, CLCN1,
CLCN2, CLCN4, CLCN5, CLCNKA, CLCNKB, CLDN1, CLDN3, CLDN4, CLEC1A, CLEC1B, CLEC2B, CLEC2D, CLEC4A, CLEC4M, CLEC5A, CLPTM1, CMKLR1, CMKLR2, CNGA1, CNGA2, CNGA3, CNGA4, CNGB1, CNGB3, CNIH2,
CNIH3, CNPY2, CNR1, CNR2, CNTFR, CNTN2, CNTNAP1, CNTNAP2, COL13A1, COL17A1, COL25A1, CORIN, CPT1C, CR1, CRHR1, CRHR2, CRTAM, CSF1R, CSF2RA, CSF2RB, CSF3R, CSPG4, CSPG5, CTLA4, CTTN,
CX3CR1, CXADR, CXCR2, CXCR3, CXCR5, CXCR6, CYBA, CYBB, CYSLTR1, CYSLTR2, DCBLD2, DCLK1, DCSTAMP, DDR1, DDR2, DEGS1, DIABLO, DLG3, DLG4, DLL1, DPP6, DRD1, DRD2, DRD3, DRD4,
DRD5, DSCAM, EBP, ECEL1, EDA, EDA2R, EDNRA, EDNRB, EFNA1, EFNA3, EFNA4, EFNB1, EFNB2, EFNB3, ELAPOR1, EMB, ENG, ENPEP, ENPP1, ENPP2, ENPP3, ENTPD1, EPCAM, EPGN, EPHA1,
EPHA10, EPHA2, EPHA3, EPHA4, EPHA5, EPHA6, EPHA7, EPHA8, EPHB1, EPHB2, EPHB3, EPHB4, EPHB6, EPOR, EPS8, ERBB3, EREG, ESYT2, ESYT3, EVI2B, F2R, F2RL1, F2RL2, F2RL3, F5H8K0,
FADS2, FAS, FASLG, FAT1, FCAR, FCER1A, FCER1G, FCER2, FFAR1, FFAR2, FFAR3, FFAR4, FGFR1, FGFR2, FGFR3, FGFR4, FLRT1, FLRT2, FLRT3, FLT1, FLT3, FLT4, FLVCR1, FOLH1, FOLR1,
FPR1, FPR2, FPR3, FRS2, FSHR, FUT1, FXYD1, FXYD2, FXYD3, FXYD4, FXYD5, FZD10, FZD4, FZD6, GABBR1, GABBR2, GABRA1, GABRA3, GABRA4, GABRA5, GABRA6, GABRB1, GABRB2, GABRB3, GABRD,
GABRG2, GABRQ, GABRR1, GABRR2, GAL3ST1, GALR1, GALR2, GALR3, GCGR, GHR, GJA1, GJA4, GJA5, GJA8, GJD3, GLRA1, GLRA2, GLRA3, GLRA4, GLRB, GM2A, GNRHR, GNRHR2, GOLM1, GP1BA,
GP1BB, GP5, GP6, GP9, GPA33, GPC1, GPC3, GPC4, GPC5, GPC6, GPER1, GPNMB, GPR101, GPR12, GPR137B, GPR149, GPR15, GPR152, GPR17, GPR171, GPR176, GPR18, GPR183, GPR19, GPR20,
GPR25, GPR3, GPR31, GPR32, GPR34, GPR35, GPR37, GPR39, GPR4, GPR42, GPR50, GPR52, GPR55, GPR6, GPR65, GPR68, GPR75, GPR83, GPR84, GPR87, GPR88, GPRC5A, GPRC5C, GRIA1, GRIA2,
GRIA3, GRIA4, GRID2, GRIK1, GRIK2, GRIK3, GRIK4, GRIK5, GRIN1, GRIN2A, GRIN2B, GRIN2C, GRIN2D, GRIN3A, GRIN3B, GRM1, GRM2, GRM3, GRM4, GRM5, GRM6, GRM7, GRM8, GRPR, GUCY2D,
GUCY2F, GYPB, GYPC, GYPE, HAS1, HAS2, HAS3, HBEGF, HCAR3, HCN1, HCN2, HCN3, HCN4, HCRTR1, HCRTR2, HFE, HHIP, HJV, HLA-A, HLA-B, HLA-DPA1, HLA-DQA2, HLA-DRA, HNRNPM, HPN,
HPS1, HRH1, HRH2, HRH3, HS3ST3B1, HS6ST1, HTR1A, HTR1B, HTR1D, HTR1E, HTR1F, HTR2A, HTR2B, HTR2C, HTR3B, HTR4, HTR5A, HTR6, HTR7, HTRA2, HVCN1, ICAM1, ICAM2, ICAM3, ICAM4,
ICAM5, ICOS, IFITM5, IFNAR1, IFNAR2, IFNGR1, IFNGR2, IFNL1, IFNLR1, IGDCC3, IGF1R, IGF2R, IGSF6, IKBKB, IL10RB, IL11RA, IL12RB1, IL12RB2, IL13RA1, IL15, IL17RA, IL17RB, IL17RC, IL17RD, IL17RE,
IL17REL, IL1R1, IL1RAP, IL23R, IL27RA, IL2RB, IL2RG, IL36R, IL4R, IL6, IL6R, IL6ST, IL9R, INSR, INSRR, IRAG2, IRAK1, IRS1, ITGA1, ITGA10, ITGA11, ITGA2, ITGA2B, ITGA3, ITGA4,
ITGA5, ITGA6, ITGA7, ITGA8, ITGA9, ITGAD, ITGAE, ITGAL, ITGAM, ITGAV, ITGAX, ITGB1, ITGB2, ITGB3, ITGB4, ITGB5, ITGB6, ITGB7, ITGB8, ITPR3, JAG1, JAG2, JAM2, JTB, KCNA1,
KCNA10, KCNA2, KCNA3, KCNA4, KCNA5, KCNA6, KCNA7, KCNAB1, KCNAB2, KCNB1, KCNB2, KCNC1, KCNC2, KCNC3, KCNC4, KCND1, KCND2, KCND3, KCNE1, KCNE2, KCNE3, KCNE5, KCNF1, KCNG1, KCNG2,
KCNG3, KCNG4, KCNH1, KCNH2, KCNH3, KCNH4, KCNH5, KCNH6, KCNH7, KCNH8, KCNIP1, KCNIP2, KCNIP3, KCNIP4, KCNJ1, KCNJ10, KCNJ11, KCNJ12, KCNJ13, KCNJ14, KCNJ15, KCNJ16, KCNJ2, KCNJ3, KCNJ4,
KCNJ5, KCNJ6, KCNJ8, KCNJ9, KCNK1, KCNK10, KCNK12, KCNK13, KCNK15, KCNK16, KCNK17, KCNK18, KCNK2, KCNK3, KCNK4, KCNK5, KCNK6, KCNK7, KCNK9, KCNMA1, KCNMB1, KCNMB2, KCNMB3, KCNMB4, KCNN4,
KCNQ1, KCNQ2, KCNQ3, KCNQ4, KCNQ5, KCNS1, KCNS2, KCNS3, KCNT1, KCNT2, KCNU1, KCNV1, KCNV2, KDR, KIR2DL1, KIR2DL2, KIR2DL3, KIR2DL4, KIR3DL1, KIR3DL2, KISS1R, KL, KLB, KLRC1, KLRC2,
KLRF1, KLRF2, KLRK1, KTN1, LAMP1, LANCL1, LAPTM5, LCT, LDLR, LGR4, LGR5, LGR6, LHCGR, LIFR, LILRB2, LILRB3, LMAN2, LNPEP, LPAR1, LPAR2, LPAR3, LPAR4, LPAR6, LRP1, LRP12,
LRRC26, LRRC32, LRRC8C, LRRC8D, LRRC8E, LRRN4, LTB4R, LTB4R2, LTBR, LTK, LY6E, LY75, LYN, LYVE1, M6PR, MAEA, MAGT1, MAL, MARCO, MAS1, MAS1L, MC1R, MC2R, MC3R, MC5R,
MCHR1, MCHR2, MCOLN1, MELTF, MEP1A, MEP1B, MERTK, MET, MFSD2A, MIP, MLANA, MLNR, MMD, MME, MMP14, MMP15, MMP16, MMP17, MMP24, MPL, MPP1, MPP2, MPP3, MPZ, MPZL1,
MRC1, MRC2, MRGPRD, MRGPRE, MRGPRF, MRGPRG, MRGPRX1, MRGPRX2, MRGPRX3, MRGPRX4, MS4A1, MS4A2, MSR1, MST1R, MTNR1A, MTNR1B, MUC1, MUC12, MUC4, MUSK, NAGPA, NCF1, NCF2, NCF4, NCKAP1L,
NCMAP, NCR1, NCR2, NCR3, NCSTN, NECTIN1, NECTIN2, NECTIN3, NECTIN4, NEO1, NEU3, NGFR, NINJ2, NIPSNAP2, NKG7, NLGN1, NLGN2, NLGN3, NLGN4X, NLGN4Y, NMBR, NMUR1, NOTCH2, NOTCH4, NOX1,
NOX3, NOX4, NOXA1, NOXO1, NPBWR1, NPBWR2, NPC1, NPFFR1, NPFFR2, NPHS1, NPHS2, NPNT, NPR1, NPR2, NPR3, NPSR1, NPY1R, NPY2R, NPY4R, NPY5R, NRCAM, NRG1, NRG3, NRXN1, NRXN3,
NTRK1, NTRK2, NTRK3, NTSR1, NTSR2, OLFM2, OLFM3, OLR1, OPN1LW, OPN1MW2, OPN1SW, OPN3, OPN4, OPN5, OPRD1, OPRK1, OPRL1, OPRM1, OR10H1, OR10H2, OR10H3, OR10H4, OR10H5, OR10J1, OR10J5,
OR10X1, OR11A1, OR11G2, OR11H1, OR11H12, OR11H4, OR11H6, OR13F1, OR1D2, OR1E2, OR3A2, OR51F1, OR52A1, OR56A1, OR56A4, OR5T1, OR5T2, OR5T3, OR6T1, OR9A2, OR9A4, OR9G1, ORAI1, OSMR, OXTR,
P2RX1, P2RX2, P2RX3, P2RX4, P2RX5, P2RX6, P2RX7, P2RY1, P2RY10, P2RY11, P2RY12, P2RY13, P2RY14, P2RY2, P2RY4, P2RY6, P2RY8, PAG1, PALM, PCDH1, PCDH11X, PCDH12, PCDH7, PCDH8, PCDHA1,
PCDHA10, PCDHA11, PCDHA2, PCDHA3, PCDHA4, PCDHA5, PCDHA6, PCDHA7, PCDHA8, PCDHAC1, PCDHAC2, PCDHB11, PCDHB12, PCDHB15, PCDHB2, PCDHB3, PCDHB4, PCDHB6, PDGFRA, PDPN, PERP, PGAP6, PHB1, PHEX, PI4K2A,
PIGR, PILRA, PILRB, PKD1, PKD2, PLA2R1, PLAUR, PLGRKT, PLPP1, PLPP2, PLPP3, PLPP4, PLPP5, PLPPR1, PLPPR2, PLPPR3, PLPPR4, PLPPR5, PLSCR1, PLXNA1, PLXNA2, PLXNA3, PLXNA4, PLXNB1, PLXNB2,
PLXNB3, PLXNC1, PLXND1, PMEL, PODXL, PODXL2, PORCN, PRKD1, PRLHR, PROCR, PROKR1, PROKR2, PROM1, PROM2, PRPH2, PRRG1, PRRG2, PSEN1, PSEN2, PSENEN, PTAFR, PTGDR, PTGDR2, PTGER1, PTGER2,
PTGER3, PTGER4, PTGFR, PTGIR, PTH1R, PTH2R, PTK2B, PTK7, PTPRA, PTPRB, PTPRC, PTPRD, PTPRF, PTPRG, PTPRH, PTPRJ, PTPRK, PTPRM, PTPRN2, PTPRO, PTPRS, PTPRU, PTPRZ1, PVR, QRFPR,
RAMP1, RAMP2, RAMP3, RAPGEF2, RASGRP3, RCE1, RDH8, REEP2, RELT, RET, RGR, RHAG, RHBDL1, RHBG, RHCE, RHCG, RHD, RHO, RNF31, RNF43, ROBO1, ROM1, ROR1, ROR2, RRH,
RTN4R, RXFP3, RXFP4, RXYLT1, RYK, RYR1, S1PR3, S1PR4, SACM1L, SAMD8, SCARA5, SCARB1, SCN10A, SCN11A, SCN1A, SCN1B, SCN2A, SCN2B, SCN3A, SCN3B, SCN4A, SCN4B, SCN5A, SCN7A, SCN8A,
SCN9A, SCNN1A, SCNN1B, SCNN1G, SCTR, SDC1, SDC4, SDCBP, SELL, SELP, SELPLG, SEMA4D, SEMA4F, SEMA6A, SEMA6B, SEMA6C, SEMA6D, SGCB, SGCE, SGMS1, SGMS2, SHANK1, SHISA6, SHISA7, SHISA8,
SHISA9, SHPK, SIGLEC6, SIGLEC7, SIGLEC9, SIGMAR1, SIRPB1, SIT1, SLC10A1, SLC10A2, SLC10A3, SLC10A4, SLC10A5, SLC10A6, SLC11A1, SLC11A2, SLC12A2, SLC12A3, SLC12A4, SLC12A5, SLC12A6, SLC12A7, SLC13A1, SLC13A2, SLC13A3,
SLC13A4, SLC13A5, SLC14A1, SLC14A2, SLC15A1, SLC15A2, SLC16A1, SLC16A10, SLC16A11, SLC16A12, SLC16A13, SLC16A2, SLC16A3, SLC16A4, SLC16A5, SLC16A6, SLC16A7, SLC16A8, SLC17A1, SLC17A2, SLC17A3, SLC17A4, SLC17A5, SLC18A1, SLC18A2,
SLC18A3, SLC18B1, SLC19A1, SLC19A2, SLC19A3, SLC19A4P, SLC1A1, SLC1A4, SLC1A5, SLC1A6, SLC20A1, SLC20A2, SLC22A1, SLC22A10, SLC22A11, SLC22A12, SLC22A13, SLC22A14, SLC22A16, SLC22A17, SLC22A2, SLC22A23, SLC22A24, SLC22A25, SLC22A3,
SLC22A4, SLC22A5, SLC22A6, SLC22A7, SLC22A8, SLC22A9, SLC23A1, SLC23A2, SLC24A1, SLC24A2, SLC24A3, SLC24A4, SLC25A11, SLC25A13, SLC25A14, SLC25A3, SLC25A4, SLC25A5, SLC26A1, SLC26A10P, SLC26A11, SLC26A2, SLC26A3, SLC26A4, SLC26A5,
SLC26A6, SLC26A7, SLC26A8, SLC26A9, SLC28A1, SLC28A2, SLC28A3, SLC29A1, SLC29A2, SLC2A1, SLC2A10, SLC2A12, SLC2A13, SLC2A2, SLC2A3, SLC2A4, SLC2A5, SLC2A6, SLC2A8, SLC30A3, SLC30A5, SLC31A1, SLC31A2, SLC33A1, SLC33A2,
SLC34A1, SLC34A2, SLC35A1, SLC35G2, SLC38A1, SLC38A2, SLC38A4, SLC38A5, SLC38A6, SLC39A10, SLC39A12, SLC39A14, SLC39A2, SLC39A4, SLC39A5, SLC39A6, SLC39A8, SLC3A1, SLC40A1, SLC43A1, SLC43A2, SLC4A1, SLC4A10, SLC4A11, SLC4A2,
SLC4A3, SLC4A4, SLC4A5, SLC4A7, SLC4A8, SLC4A9, SLC52A1, SLC52A2, SLC52A3, SLC5A1, SLC5A10, SLC5A11, SLC5A12, SLC5A2, SLC5A3, SLC5A4, SLC5A5, SLC5A6, SLC5A7, SLC5A8, SLC5A9, SLC6A1, SLC6A11, SLC6A12, SLC6A13,
SLC6A14, SLC6A15, SLC6A16, SLC6A17, SLC6A18, SLC6A19, SLC6A2, SLC6A20, SLC6A3, SLC6A4, SLC6A5, SLC6A6, SLC6A7, SLC6A8, SLC6A9, SLC7A1, SLC7A10, SLC7A11, SLC7A13, SLC7A14, SLC7A2, SLC7A3, SLC7A4, SLC7A5, SLC7A6,
SLC7A7, SLC7A8, SLC7A9, SLC8A1, SLC8A2, SLC8A3, SLC9A1, SLCO1A2, SLCO1B1, SLCO1B3, SLCO1C1, SLCO2A1, SLCO2B1, SLCO3A1, SLCO4A1, SLCO4C1, SLCO5A1, SLCO6A1, SLITRK6, SLMAP, SMAGP, SMPD2, SORL1, SPN, SSPN,
SSTR1, SSTR2, SSTR3, SSTR4, SSTR5, ST14, ST3GAL5, STAB1, STAB2, STBD1, STEAP1, STEAP1B, STEAP2, STEAP3, STEAP4, STIM1, STOM, STX1A, STX8, STXBP5, SYNDIG1, SYPL1, SYT11, SYT13, TAAR5,
TACR1, TACR2, TACR3, TACSTD2, TBXA2R, TCIRG1, TEK, TENM1, TENM2, TENM3, TENM4, TFR2, TFRC, TGFA, TGFBR1, TGFBR2, TGFBR3, THBD, THY1, TIE1, TIGIT, TLR1, TLR10, TLR2, TLR3,
TLR4, TLR5, TLR6, TLR7, TM2D1, TM4SF1, TM4SF5, TM7SF2, TM9SF2, TMBIM6, TMEM11, TMEM130, TMEM150A, TMEM150B, TMEM150C, TMEM245, TMPRSS11A, TMPRSS11B, TMPRSS11D, TMPRSS11E, TMPRSS2, TMPRSS9, TNF, TNFRSF10A, TNFRSF10B,
TNFRSF10C, TNFRSF10D, TNFRSF11A, TNFRSF11B, TNFRSF13B, TNFRSF14, TNFRSF18, TNFRSF1A, TNFRSF1B, TNFRSF21, TNFRSF25, TNFRSF4, TNFRSF6B, TNFRSF8, TNFRSF9, TNFSF10, TNFSF11, TNFSF12, TNFSF15, TNFSF4, TNFSF8, TOLLIP, TPBG, TPO, TPSG1,
TRABD2A, TRABD2B, TRAF2, TRAF3, TRAF5, TRAF6, TRAT1, TRHDE, TRHR, TRIM27, TRO, TRPA1, TRPC1, TRPC3, TRPC4, TRPC5, TRPC6, TRPC7, TRPM1, TRPM2, TRPV1, TRPV2, TRPV3, TRPV4, TRPV5,
TRPV6, TSHR, TSPAN1, TSPAN11, TSPAN12, TSPAN13, TSPAN14, TSPAN15, TSPAN16, TSPAN17, TSPAN18, TSPAN19, TSPAN2, TSPAN3, TSPAN31, TSPAN32, TSPAN33, TSPAN4, TSPAN5, TSPAN6, TSPAN7, TSPAN8, TSPAN9, TUSC3, TYRO3,
TYROBP, UGT1A1, UPK1A, UPK1B, UPK2, UTS2R, VAMP1, VAMP2, VAMP5, VIPR1, VIPR2, VSIG2, VWC2, VWC2L, XCR1, XG, YKT6, ZDHHC2, ZNRF3, ZYX
